Organism: Homo sapiens
Source: Probes & Drugs

Targets (6):
- MAPT (microtubule associated protein tau): biochemical pActivity 5.1
- SMN1 (survival of motor neuron 1, telomeric): biochemical pActivity 5.45
- RAB9A (RAB9A, member RAS oncogene family): biochemical pActivity 6.5
- RORC (RAR related orphan receptor C): biochemical pActivity 5.05
- PHKA2 (phosphorylase kinase regulatory subunit alpha 2): biochemical pActivity 4.6
- NPC1 (NPC intracellular cholesterol transporter 1): biochemical pActivity 6.4

Compound: PD095789
